Compound: PD217846
Species: Homo sapiens
Database: Probes & Drugs

Targets (9):
- HTT (huntingtin): biochemical pActivity 4.65
- KMT2A (lysine methyltransferase 2A): biochemical pActivity 5.3
- LMNA (lamin A/C): biochemical pActivity 4.95
- MAPT (microtubule associated protein tau): biochemical pActivity 4.95
- MCL1 (MCL1 apoptosis regulator, BCL2 family member): biochemical pActivity 5.41
- MEN1 (menin 1): biochemical pActivity 5.3
- NPSR1 (neuropeptide S receptor 1): biochemical pActivity 4.7
- RORC (RAR related orphan receptor C): biochemical pActivity 5.55
- SKA: biochemical pActivity 4.79
